Organism: Mus musculus (genes given as human orthologs)
Source: Harmonizome dataset MPO Gene-Phenotype Associations
Set type: phenotype
Association: gene-phenotype associations from phenotyping studies of knockout mice
Measurement: association by various assays depending on phenotype

Genes (84):
ABCA4, AGTPBP1, AHI1, AIPL1, ALCAM, ARL3, ARL6, ASIC3, ATP1B2, ATP8A2, ATXN7, BBS12, BBS2, BBS4, C1QTNF5, CABP4, CCDC66, CEP290, CFH, CHM, CLCN2, CLCN3, CLCN7, CLN8, CNGA3,
CNGB1, CNGB3, CRB1, CRX, ELOVL4, FSCN2, GNAT1, GNAT2, GNGT1, GRK1, GUCA1A, GUCY2D, LAMB2, LCA5, LDLR, LMO7, LRAT, MERTK, MFRP, MITF, NAGLU, NDP, NPHP4, NR2E1, NR2E3,
NRL, NTRK2, NXNL2, OAT, OPN1SW, PANK2, PDE6A, PDE6B, PDE6G, PEX1, PFDN5, PROM1, PRPH2, RBP1, RBP3, RDH12, RHO, ROM1, RP1, RP1L1, RPE65, RPGR, RPGRIP1, RS1, SAG,
SAXO6, SEMA4A, SLC4A7, STRA6, TUB, TULP1, UCHL3, USH2A, WHRN

Gene list: abnormal photoreceptor outer segment morphology
any structural anomaly of the photoreceptor region that is rich in the visual pigment rhodopsin (Mammalian Phenotype Ontology, MP_0003729)
Link: http://www.informatics.jax.org/searches/Phat.cgi?id=MP:0003729
